Organism: Homo sapiens
Source: miEAA, NPInter mature

microRNAs (8):
hsa-miR-125b-2-3p hsa-miR-141-3p hsa-miR-145-3p hsa-miR-148a-3p hsa-miR-200a-3p hsa-miR-27a-3p hsa-miR-513b-5p hsa-miR-802

microRNA set: ZKSCAN2
